Organism: Macaca mulatta
Source: Gene Ontology annotations
Aspect: molecular function
Evidence codes: ISS sequence or structural similarity

Genes annotated directly (1):
- MRGPRX2 (MAS related GPR family member X2): enables, ISS

GO term: mast cell secretagogue receptor activity
Combining with basic secretagogues to initiate pseudo-allergic reactions in mast cells.
Identifier: GO:1990595
Parent terms: is a G protein-coupled receptor activity
